# protein autoprocessing

Organism: Candidozyma auris
Source: Gene Ontology annotations
Aspect: biological process
Evidence codes: IEA electronic annotation

Processing which a protein carries out itself. This involves actions such as the autolytic removal of residues to generate the mature form of the protein.

Genes annotated directly (1):
- B9J08_004549: acts upstream of or within, IEA

Identifier: GO:0016540
Parent terms: is a protein processing
